# retinal vein occlusion

Organism: Xenopus laevis
Source: Alliance of Genome Resources disease annotations
Evidence codes: IEA electronic annotation

Blockage of the RETINAL VEIN. Those at high risk for this condition include patients with HYPERTENSION; DIABETES MELLITUS; ATHEROSCLEROSIS; and other CARDIOVASCULAR DISEASES.

Associated genes (14):
- crp.2.L (C-reactive protein, pentraxin-related, gene 2 L homeolog): marker via orthology, IEA based on CRP (Hsa)
- crp.2.S (C-reactive protein, pentraxin-related, gene 2 S homeolog): marker via orthology, IEA based on CRP (Hsa)
- crp.4.L (C-reactive protein, pentraxin-related, gene 4 L homeolog): marker via orthology, IEA based on CRP (Hsa)
- crp.L (C-reactive protein, pentraxin-related L homeolog): marker via orthology, IEA based on CRP (Hsa)
- f2.L (coagulation factor II, thrombin L homeolog): implicated via orthology, IEA based on F2 (Hsa)
- f2.S (coagulation factor II, thrombin S homeolog): implicated via orthology, IEA based on F2 (Hsa)
- f5.L (coagulation factor V (proaccelerin, labile factor) L homeolog): implicated via orthology, IEA based on F5 (Hsa)
- itga2.L (integrin subunit alpha 2 L homeolog): implicated via orthology, IEA based on ITGA2 (Hsa)
- mmp2.S (matrix metallopeptidase 2 S homeolog): implicated via orthology, IEA based on MMP2 (Hsa)
- mthfr.L (methylenetetrahydrofolate reductase (NAD(P)H) L homeolog): implicated via orthology, IEA based on MTHFR (Hsa)
- mthfr.S (methylenetetrahydrofolate reductase (NAD(P)H) S homeolog): implicated via orthology, IEA based on MTHFR (Hsa)
- serpine1.L (serpin peptidase inhibitor, clade E (nexin, plasminogen activator inhibitor type 1), member 1 L homeolog): marker via orthology, IEA based on SERPINE1 (Hsa)
- serpine1.S (serpin peptidase inhibitor, clade E (nexin, plasminogen activator inhibitor type 1), member 1 S homeolog): marker via orthology, IEA based on SERPINE1 (Hsa)
- serpinf1.L (serpin peptidase inhibitor, clade F (alpha-2 antiplasmin, pigment epithelium derived factor), member 1 L homeolog): marker via orthology, IEA based on SERPINF1 (Hsa)

Further genes annotated to more specific terms (2):
- proc.L (protein C, inactivator of coagulation factors Va and VIIIa L homeolog)
- proc.S (protein C, inactivator of coagulation factors Va and VIIIa S homeolog)

Identifier: DOID:1727
Synonyms: occlusion of retinal vein; retinal vein occlusions; retinal vein thrombosis; RVO; thrombosis of retinal vein
Parent terms: is a retinal vascular occlusion; is a Venous Thrombosis
Child terms with annotated genes: venous tributary occlusion of retina (2); central retinal vein occlusion (2)
